# HCC1954

Organism: Homo sapiens
Source: Harmonizome dataset CCLE Cell Line Gene Mutation Profiles
Set type: cell line
Association: gene-cell line associations by mutation of gene in cell line
Measurement: gene mutation by hybrid capture sequencing

Genes (96):
- TPO (thyroid peroxidase)
- TLN1 (talin 1)
- SGK1 (serum/glucocorticoid regulated kinase 1)
- OBSCN (obscurin, cytoskeletal calmodulin and titin-interacting RhoGEF)
- NCOA3 (nuclear receptor coactivator 3)
- APC (APC regulator of Wnt signaling pathway)
- MAPKBP1 (mitogen-activated protein kinase binding protein 1)
- PRKDC (protein kinase, DNA-activated, catalytic subunit)
- MYLK4 (myosin light chain kinase family member 4)
- HIPK3 (homeodomain interacting protein kinase 3)
- GUCY2C (guanylate cyclase 2C)
- MRTFA (myocardin related transcription factor A)
- DPYD (dihydropyrimidine dehydrogenase)
- LETM2 (leucine zipper and EF-hand containing transmembrane protein 2)
- KAT6B (lysine acetyltransferase 6B)
- PIK3CA (phosphatidylinositol-4,5-bisphosphate 3-kinase catalytic subunit alpha)
- SPTAN1 (spectrin alpha, non-erythrocytic 1)
- HSP90B1 (heat shock protein 90 beta family member 1)
- MAP3K19 (mitogen-activated protein kinase kinase kinase 19)
- ASPH (aspartate beta-hydroxylase)
- ROS1 (ROS proto-oncogene 1, receptor tyrosine kinase)
- GRAMD1B (GRAM domain containing 1B)
- COL1A1 (collagen type I alpha 1 chain)
- PAX3 (paired box 3)
- TRIM36 (tripartite motif containing 36)
- TTBK1 (tau tubulin kinase 1)
- SERPINB4 (serpin family B member 4)
- CYFIP1 (cytoplasmic FMR1 interacting protein 1)
- TRAF2 (TNF receptor associated factor 2)
- VEGFC (vascular endothelial growth factor C)
- TLK1 (tousled like kinase 1)
- PDK4 (pyruvate dehydrogenase kinase 4)
- IGF1R (insulin like growth factor 1 receptor)
- HIPK2 (homeodomain interacting protein kinase 2)
- MAPKAPK5 (MAPK activated protein kinase 5)
- MAF (MAF bZIP transcription factor)
- RGS22 (regulator of G protein signaling 22)
- CDK11B (cyclin dependent kinase 11B)
- ALPK2 (alpha kinase 2)
- RPS6KB1 (ribosomal protein S6 kinase B1)
- ABI1 (abl interactor 1)
- ADAM28 (ADAM metallopeptidase domain 28)
- CREB3L2 (cAMP responsive element binding protein 3 like 2)
- SEPTIN9 (septin 9)
- ILK (integrin linked kinase)
- ADGRG4 (adhesion G protein-coupled receptor G4)
- DACH1 (dachshund family transcription factor 1)
- NCAM1 (neural cell adhesion molecule 1)
- RFC4 (replication factor C subunit 4)
- WDHD1 (WD repeat and HMG-box DNA binding protein 1)
- ADAM17 (ADAM metallopeptidase domain 17)
- EIF4E (eukaryotic translation initiation factor 4E)
- TSC2 (TSC complex subunit 2)
- DIP2C (DIP2 acetate--CoA ligase C (putative))
- KLK7 (kallikrein related peptidase 7)
- ACACB (acetyl-CoA carboxylase beta)
- EDN1 (endothelin 1)
- MARK2 (microtubule affinity regulating kinase 2)
- TESK2 (testis associated actin remodelling kinase 2)
- AKAP12 (A-kinase anchoring protein 12)
- EPHB3 (EPH receptor B3)
- MYLK (myosin light chain kinase)
- MKNK2 (MAPK interacting serine/threonine kinase 2)
- NR1H2 (nuclear receptor subfamily 1 group H member 2)
- HDAC8 (histone deacetylase 8)
- STK31 (serine/threonine kinase 31)
- AURKC (aurora kinase C)
- NCOA1 (nuclear receptor coactivator 1)
- MAP3K14 (mitogen-activated protein kinase kinase kinase 14)
- CXCL12 (C-X-C motif chemokine ligand 12)
- TSSK1B (testis specific serine kinase 1B)
- STAR (steroidogenic acute regulatory protein)
- SIX4 (SIX homeobox 4)
- AAK1 (AP2 associated kinase 1)
- TCF21 (transcription factor 21)
- CLTCL1 (clathrin heavy chain like 1)
- ALPK1 (alpha kinase 1)
- TEC (tec protein tyrosine kinase)
- NFATC1 (nuclear factor of activated T cells 1)
- FADD (Fas associated via death domain)
- RECQL4 (RecQ like helicase 4)
- AKAP9 (A-kinase anchoring protein 9)
- GRIA3 (glutamate ionotropic receptor AMPA type subunit 3)
- TP53 (tumor protein p53)
- NBN (nibrin)
- GAB1 (GRB2 associated binding protein 1)
- SHC1 (SHC adaptor protein 1)
- TOX3 (TOX high mobility group box family member 3)
- ITPR2 (inositol 1,4,5-trisphosphate receptor type 2)
- ITGA10 (integrin subunit alpha 10)
- EGF (epidermal growth factor)
- LTK (leukocyte receptor tyrosine kinase)
- NEK3 (NIMA related kinase 3)
- TTN (titin)
- SP140 (SP140 nuclear body protein)
- FLI1 (Fli-1 proto-oncogene, ETS transcription factor)
